Jensen DISEASES Curated 2025
Organism: Homo sapiens
Source: Enrichr
Each entry lists genes associated with a disease.

MLH3, TGFBR2, MSH6, PMS2, EPCAM, MLH1, PMS1, MSH2 (LYNCH SYNDROME)
LIG4, IL7R, CARD11, RAG2, RAG1, DCLRE1C (OMENN SYNDROME)
KCNE5, ANK1, AMMECR1, SPTA1, ACSL4, SPTB, EPB41, SLC4A1 (HEREDITARY ELLIPTOCYTOSIS)
LGALS7, KRT14, KRT1, KRT5, ACTB, ACTG1 (SKIN CARCINOMA)
COL17A1, PLEC, ITGB4, LAMC2, LAMA3, ITGA6, LAMB3 (JUNCTIONAL EPIDERMOLYSIS BULLOSA)
CST3, APOE, APP, C1QA, C1QC, ABCA3, C1QB (DOWN SYNDROME)
ETV4, ETV1, ERG, ABCB7, FUS, EWSR1, FLI1, FEV (EWING SARCOMA)
FAT1, PIK3CA, TP53, CDKN2A, PTEN, NOTCH1, HRAS (HEAD AND NECK SQUAMOUS CELL CARCINOMA)
CALR, BEST2, CACNA1A, ABCA1, NFIX, MAST1 (CHROMOSOME 19P13.13 DELETION SYNDROME)
IRF5, TNFSF4, STAT4, BLK, BANK1, PTPN22 (SYSTEMIC SCLERODERMA)
PHOX2B, KIF1B, ALK, LMO1, ERBB2, BARD1, MYCN (NEUROBLASTOMA)
ADRA2A, LIPE, AKT2, PLIN1, PPARG, CIDEC, LMNA (FAMILIAL PARTIAL LIPODYSTROPHY)
KCNQ1, MTNR1B, TCF7L2, IRS1, GCK, CDKAL1, IGF2BP2, KCNJ11 (GESTATIONAL DIABETES)
CHMP2B, APOE, APP, MAPT, SNCA, SNCB, GRN (DEMENTIA)
EXT1, SQSTM1, TNFRSF11B, TNFRSF11A, SOST, EXT2 (HYPEROSTOSIS)
SLC40A1, TFR2, HJV, HAMP, HFE (HEMOCHROMATOSIS)
EIF2B1, EIF2B3, EIF2B5, EIF2B2, EIF2B4 (LEUKOENCEPHALOPATHY WITH VANISHING WHITE MATTER)
BPGM, EGLN1, EPAS1, EPO, EPOR, VHL (POLYCYTHEMIA)
IRF5, TNFSF4, STAT4, BLK, BANK1, PTPN22 (SCLERODERMA)
F12, MYOF, PLG, HS3ST6, SERPING1, ANGPT1, KNG1 (ANGIOEDEMA)
CLCNKB, MAGED2, KCNJ1, BSND, SLC12A1, CLCNKA (BARTTER DISEASE)
HLA-DRB1, TNF, TNFRSF1B, P2RY11, HLA-DQA1, CPT1B, CHKB, HLA-DQB1 (SLEEP DISORDER)
ACTA2, PRKG1, TGFBR2, MYH11, MYLK, FBN1, SMAD3, TGFBR1 (THORACIC AORTIC ANEURYSM)
HLA-DRB1, TNF, TNFRSF1B, P2RY11, HLA-DQA1, CPT1B, CHKB, HLA-DQB1 (NARCOLEPSY)
LGALS7, KRT14, KRT1, KRT5, ACTB, ACTG1 (ACANTHOMA)
GNAT2, OPN1MW, OPN1LW, CNGB3, OPN1SW, CNGA3, PDE6H, PDE6C (BLINDNESS)
DLAT, PDP1, PDHB, PDHX, PDHA1 (PYRUVATE DECARBOXYLASE DEFICIENCY)
F12, MYOF, PLG, HS3ST6, SERPING1, ANGPT1, KNG1 (HEREDITARY ANGIOEDEMA)
TET2, ASXL1, RUNX1, KIT, SRSF2, DNMT3A (MASTOCYTOSIS)
AIP, PDE8B, USP8, PRKACA, PDE11A, PRKAR1A, GNAS, ARMC5 (DOID:12252)
INS, ABCC8, PDX1, GCK, KCNJ11 (NEONATAL DIABETES)
FOLR1, PNPO, TTPA, SLC46A1, FTCD, TCN2 (VITAMIN METABOLIC DISORDER)
LTA, TLR2, PACRG, CYP27B1, PRKN, TLR1 (LEPROSY)
ETV4, ETV1, ERG, ABCB7, FUS, EWSR1, FLI1, FEV (SARCOMA)
ZNF644, ARR3, LRPAP1, SLC39A5, SCO2, PRIMPOL, P4HA2 (MYOPIA)
PRPS1, SAA2, HPRT1, SAA1, SLC2A9, ABCG2 (GOUT)
